# larval labial organ

Organism: Drosophila melanogaster
Source: Alliance of Genome Resources curated wild-type expression

Compound external sense organ of the late embryo or larva that is located in the lower lip of the external opening of the atrium (Campos-Ortega and Hartenstein, 1997; Richter et al., 2024). It consists of 3 sensilla, one with 3 neurons and the others with one each (Campos-Ortega and Hartenstein, 1997). Neurons of the labial organ and ventral pharyngeal sense organ form a large cluster flanking the salivary duct (Campos-Ortega and Hartenstein, 1997).

Genes expressed here (4):
- ds (dachsous): (embryonic stage 16, in situ reporter) PMID:7601355
- dysf (dysfusion): (embryonic stage 17, RNA in situ) PMID:11404084; (embryonic stage 15, RNA in situ) PMID:11404084; 2 more
- Itpr (Inositol 1,4,5,-trisphosphate receptor): (embryonic stage, RNA in situ) PMID:1338312
- Optix (optix): (embryonic stage, RNA in situ) PMID:10381573

Identifier: FBbt:00002720
Synonyms: embryonic/larval labial organ; lbo; lower lip sense organ
Parent terms: is a external compound sense organ; is a embryonic/larval head sense organ; part of larval labial sensory complex
